FBXL16
Homo sapiens, Harmonizome dataset Pathway Commons Protein-Protein Interactions

F-box and leucine-rich repeat protein 16. Members of the F-box protein family, such as FBXL16, are characterized by an approximately 40-amino acid F-box motif. SCF complexes, formed by SKP1 (MIM 601434), cullin (see CUL1; MIM 603134), and F-box proteins, act as protein-ubiquitin ligases. F-box proteins interact with SKP1 through the F box, and they interact with ubiquitination targets through other protein interaction domains (Jin et al., 2004 [PubMed 15520277]).[supplied by OMIM, Mar 2008] (NCBI Entrez Gene Database, 146330)

Link: http://www.ncbi.nlm.nih.gov/gene/146330
Set type: interacting protein
Association: protein-protein associations from low-throughput or high-throughput protein-protein interaction data
Measurement: association by data aggregation

Genes (38):
AFDN ALDH18A1 AMOT AMOTL1 ANAPC1 ANAPC5 CPVL CUL7 DCAF7 DNAJA3 HPCAL4 LATS2 LETM1 LIMD1 LNX2 LONP1 MAPK6 MOB1A MPDZ PALS1 PARD3 PATJ PLOD1 PNMA2 PPP2R1A
PPP2R2A PTPN13 RCN2 SKP1 SKP2 STK3 STK4 STXBP4 TUBB2A TUBB6 USP9X UTRN YWHAH
